Organism: Mus musculus
Source: miEAA, NPInter mature

microRNAs (15):
- mmu-miR-423-3p
- mmu-miR-705
- mmu-miR-1961
- mmu-miR-1943-5p
- mmu-miR-17-3p
- mmu-miR-125a-3p
- mmu-miR-574-3p
- mmu-miR-374b-3p
- mmu-miR-455-3p
- mmu-miR-98-5p
- mmu-miR-682
- mmu-miR-6921-5p
- mmu-miR-20b-3p
- mmu-miR-1982-3p
- mmu-miR-665-3p

microRNA set: Ngf
